CHEMBL:CHEMBL225513
Homo sapiens, Harmonizome dataset DGIdb Drug Targets 2026

Link: https://dgidb.org/results?searchType=drug&searchTerms=CHEMBL:CHEMBL225513
Set type: drug
Association: protein-drug associations by data aggregation and curation
Measurement: association by data aggregation

Genes (8):
- RECQL (RecQ like helicase)
- HPGD (15-hydroxyprostaglandin dehydrogenase)
- POLK (DNA polymerase kappa)
- KDM4E (lysine demethylase 4E)
- HSD17B10 (hydroxysteroid 17-beta dehydrogenase 10)
- CYP2C9 (cytochrome P450 family 2 subfamily C member 9)
- TP53 (tumor protein p53)
- CYP3A4 (cytochrome P450 family 3 subfamily A member 4)
